Compound: PD233533
Species: Homo sapiens
Database: Probes & Drugs

Targets (6):
- RORC (RAR related orphan receptor C): biochemical pActivity 5.12
- NPSR1 (neuropeptide S receptor 1): biochemical pActivity 4.5
- POLB (DNA polymerase beta): biochemical pActivity 4.85
- KDM4E (lysine demethylase 4E): biochemical pActivity 4.45
- PTPN11 (protein tyrosine phosphatase non-receptor type 11): biochemical pActivity 5.15
- ALDH1A1 (aldehyde dehydrogenase 1 family member A1): biochemical pActivity 5.1
